Organism: Macaca mulatta
Source: Gene Ontology annotations
Aspect: biological process
Evidence codes: IEA electronic annotation

Genes annotated directly (2):
- MAMU-E (major histocompatibility complex, class I, E): involved in, IEA
- CLEC4A (C-type lectin domain family 4 member A): involved in, IEA

Further genes annotated to more specific terms (3):
EOMES, TNFSF8, TOX

GO term: CD8-positive, alpha-beta T cell activation
The change in morphology and behavior of a CD8-positive, alpha-beta T cell resulting from exposure to a mitogen, cytokine, chemokine, cellular ligand, or an antigen for which it is specific.
Identifier: GO:0036037
Parent terms: is a alpha-beta T cell activation
Child terms with annotated genes: CD8-positive, alpha-beta T cell differentiation (3)
